# Otofaciocervical Syndrome 2

Organism: Rattus norvegicus
Source: Rat Genome Database disease ontology annotations
Evidence codes: ISO sequence orthology

Genes annotated directly (1):
- Pax1 (paired box 1): ISO from OMIM; ISO from ClinVar PMID:1889089

Identifier: DOID:9002479
Synonyms: OCULO-AURICULO-VERTEBRAL SPECTRUM; OFC2; OTFCS2; PAX1-RELATED CONDITION
Parent terms: is a branchiootorenal syndrome
